Organism: Homo sapiens
Source: ChEA3 tissue library, lymphatic
Content: genes co-expressed with the factor in samples of this tissue

Co-expressed genes (300):
ELAPOR1 IL1R1 SPINK2 AP000344.4 XCL2 ENPP1 TIAM1 BCAS1 CD300LF ZFP36L1 XCL1 RPL5P13 RARG CALHM2 LIF IPCEF1 TSPAN32 LST1 INPP4B IFITM2 EMP3 OR7M1P IL23R NOL4L FOS
KB-1396H2.2 IFITM1 SCN1B VWA5A SALL4 TRGC1 IL4I1 TSPYL4 FXYD5 B3GNT7 RAPGEF6 KRT86 CD200R1 TRGV9 RP11-95M15.2 ZBTB16 TRDC PDE6G TTLL10 EEF1A1P3 RP11-167N4.4 GLIPR2 RP11-217O12.1 RPL31P33 SPTSSB
ARHGAP15 RP3-497J21.1 SNAP29 IL17RE SCML4 RPSA2 LTA4H LSM3P4 CEP83 SH2D1B C16orf54 RAB37 ACSBG1 FUT7 SLC61A1 CD47 SRGAP3 SMAP1 NHERF1 TMEM123 CAPG PTGDR OTUD5 RP11-452K12.6 STAC
LEKR1 KIT RTKN2 KRT83 CAPN12 CAP2P1 GREM1 COL4A4 ZBTB8OSP1 CDC42 TEC ELOVL1 BTBD9 NCALD SCYL3 MSX2P1 TNFSF14 PPP1R9A ARMC2 MARCHF6 EEF1DP3 PRRG3 RCBTB2 COL23A1 LRTM1
RP3-323K23.3 ZNF688 MATN2 KLRF2 RP11-16E23.4 EPHA4 STK26 AC002310.13 TNFRSF4 SNAP91 GIMAP6 FAM120B TMEM229B AP000350.10 SPATA4 RP4-738P11.3 SLC4A10 FGF20 PLEKHN1 EMBP1 TBC1D31 PRH1 MAFF RP11-204C16.4 ZNF302
TNFSF13B ATF7IP2 FLT3LG RP11-508N12.3 SERP2 RPL10P14 KCNJ2 ACTG1P14 AHI1 AC009133.23 CATSPER1 RGS16 SPN B9D2 EFHC2 RP11-705C15.2 WBP1LP1 FHIT TRGVB TLDC2 KRT85 PLD6 FARS2 GALC STN1
LCMT2 PDZK1 PRR5 RUNX2 KCNJ15 FSBP CFAP251 DHX35 PIGM MLLT3 RBMS2P1 RP1-131F15.2 BMP8B CTC-422A18.2 ZNG1E HIF3A RP11-116B19.2 RP11-15B24.5 CCR6 CRIP1 TPST2 ATP5F1EP2 S100A4 REC8 S100A10
CASTOR1 TRIM21 ADGRD1 DCUN1D1 ZNF81 USP8 B3GALT5 SPMIP11 GPR68 RPA1 TMIGD2 AC006445.6 RP11-75A9.3 RNF207 TNFSF11 RP11-459A10.1 PLCH1 IFNL1 BCAS2P2 SLC25A48 NEK8 SENP5 CLIC3 EFCAB8 TBR1
UEVLD CORO2A ABHD13 KRT81 YWHAEP7 IL27RA AC006509.7 CYP24A1 MYOG LIN52 RPS6KA6 CIMAP1C PPIAP2 RPSAP26 CD164 TES KLLN FYTTD1 RP11-694O4.1 ATAD2B CTB-70D19.1 ST8SIA1 RPL21P120 CBLB RPL35AP32
ARHGAP9 SF3A3P2 AC000367.1 TXK CARD9 HMGN1P14 RIOX2 UBE3B PLP2 NEK10 CSF2 TCTA RUNDC3B GAB1 YWHAZ B3GAT2 RP11-2H8.4 ZNF764 DRC2 RP11-107P7.6 RP11-744H18.1 RP11-57C13.5 PTPN7 MARVELD2 OR8R1P
RP11-154D6.2 EID3 RP11-113I24.1 VN1R108P MTCYBP3 TAPBP PFN1P9 LRRC8D RP11-266L9.4 STARD3NL WIPF3 KLRB1 UBE2N HSPE1P4 RHOXF2B BROX RP11-24B13.2 RP11-690C23.5 IFI44 FGF23 ASTE1 GBP1P1 OR2W3 STK38 CTD-3074O7.11
PLEKHF1 WDFY2 KBTBD2 TOX2 NCOA7 SLC5A2 AARS1P1 DENND5A RPS26P21 KLF12 SDR42E2 BIVM BTBD7P1 PGAM1P13 LIPH LPAL2 SLC25A40 PRPS1P1 DAZAP2 RP11-172C16.5 RP11-274M17.2 TMEM216 UBB UBIAD1 SH2B3

Transcription factor: ZNF488 (zinc finger protein 488)
